osteogenesis imperfecta type 2
Mus musculus, Alliance of Genome Resources disease annotations

An osteogenesis imperfecta that is characterized by bone fragility and perinatal lethality and has material basis in dominantly inherited mutations in the COL1A1 gene on chromosome 17q21.33 or the COL1A2 gene on chromosome 7q21.3.

Identifier: DOID:0110341
Synonyms: OI2; OIC; OI type 2; OI type II; osteogenesis imperfecta congenita; osteogenesis imperfecta congenita, perinatal lethal form
Parent terms: is a autosomal dominant disease; is a osteogenesis imperfecta
Evidence codes: IEA electronic annotation; TAS traceable author statement

Associated genes (3):
- Col1a1 (collagen, type I, alpha 1): implicated, TAS (Col1a1<tm1Jcm>) PMID:10608859; TAS (Col1a1<Aga2>) PMID:18248096 | implicated via orthology, IEA based on COL1A1 (Hsa)
- Col1a2 (collagen, type I, alpha 2): implicated via orthology, IEA based on COL1A2 (Hsa)
- Smpd3 (sphingomyelin phosphodiesterase 3, neutral): implicated, TAS (Smpd3<fro>) PMID:8456819
